carbohydrate transport (GO:0008643)
Caenorhabditis elegans, WormEnrichr library GO Biological Process GeneRIF Predicted zscore

Set type: genes predicted for the term from their co-expression with genes already linked to it

Genes (200):
lin-2, tag-278, K05F1.6, lec-3, ndrr-2, soc-2, lad-2, unc-18, ldb-1, unc-9, sup-37, T19C4.1, unc-1, cdk-14, ptp-1, blmp-1, ccb-1, smp-1, dlk-1, F32B5.7, pde-4, ZC190.4, kin-2, unc-53, gldi-9,
syd-1, cdka-1, lgc-39, unc-43, clc-8, miz-1, apl-1, daf-5, pry-1, fmil-1, lrch-1, T14B1.1, abts-3, C11E4.6, unc-58, sad-1, unc-115, exc-7, mig-39, plc-1, Y97E10C.1, F14B8.6, syg-1, T13C2.3, unc-83,
apa-2, peb-1, B0198.3, R03H10.2, slo-1, W06H8.6, ttx-1, shn-1, C02B10.3, dgk-1, tax-6, unc-51, unc-64, scd-1, mfsd-6, W05B5.1, F14B8.5, lin-14, bug-1, jnk-1, C34C12.6, rpy-1, alg-1, plx-2, ptp-3,
frm-3, acy-3, tmem-24, lron-3, egl-44, deb-1, hum-4, C14A4.12, nhr-1, kin-20, lev-10, hlb-1, clip-1, gar-3, hif-1, vab-3, zfh-2, zag-1, F43B10.1, aex-3, ctbp-1, unc-14, egl-8, eff-1, camt-1,
asd-2, daf-19, cutl-26, rig-3, egl-30, bam-2, H10E21.5, pitp-1, cka-2, gid-2, madd-4, inx-1, soc-3, unc-10, pes-4, nsy-4, unc-41, efn-2, svh-5, tmem-184, tpa-1, cest-19, nhr-3, kin-1, prmn-1,
gfrl-1, fdgt-1, cmk-1, ZK287.1, unc-7, T28D6.4, inx-13, egl-13, Y54G2A.26, set-18, dnbp-1, sem-4, nep-21, tmc-2, mig-6, ftt-2, spv-1, rgs-6, cdh-9, F28E10.1, clc-6, dyc-1, jph-1, nrx-1, lim-9,
jip-1, gpb-1, snf-11, nlg-1, gpcp-1, sol-1, atgp-1, cpna-5, egl-19, frm-8, F11D5.1, uig-1, F54E4.3, C29H12.6, unc-103, H11E01.3, tsp-14, T13H5.1, Y43F8C.3, mxt-1, inx-5, ZK265.7, fln-2, ptl-1, F10E7.9,
W03G11.4, egl-15, rrc-1, hlh-30, lge-1, tag-343, kin-29, unc-36, lin-17, unc-49, K09F5.6, exc-5, rab-3, dmd-6, acy-1, madd-2, rhgf-1, Y64G10A.7, dep-1, unc-2, sup-12, hda-4, gbb-1, pde-1, F42C5.9
